necrotic cell death: increased
Saccharomyces cerevisiae S288C, Saccharomyces Genome Database phenotype annotations

A form of cell death that is distinct from apoptosis. Cells undergoing necrotic cell death undergo overall destruction. They can be distinguished from apoptotic cells because they lose membrane integrity, which only happens late in apoptosis (positive propidium iodide staining), and do not externalize phosphatidylserine (measured by annexin V staining) as do apoptotic cells.

Child terms with annotated genes: necrotic cell death: increased (acetic acid) (3); necrotic cell death: increased (acetylsalicylic acid) (1); necrotic cell death: increased (amiodarone) (1); necrotic cell death: increased (hydrogen peroxide) (2)

Genes whose perturbation gives this phenotype (5):
- NUC1 (ribonuclease): null, classical genetics, SC glucose PMID:17244531
- PEP4 (proteinase A): null, classical genetics, chronological aging due to nutrient limitation, increased apoptosis and necrosis during chronological aging PMID:21593793
- PIL1 (lipid-binding protein PIL1): null, classical genetics, 29% reduction in colony formation using the survival assay, which is based on the ability of viable  PMID:36162502
- SIP18 (Sip18p): null, classical genetics, dehydration/rehydration, increased necrosis; assayed by increased membrane permeabilization PMID:22181064
- SPE1 (ornithine decarboxylase SPE1): null, classical genetics, rapid loss of membrane integrity, but apoptotic markers remain constant PMID:19801973

Further genes annotated to more specific terms (3):
GUP1, FSH3, SOD2
